microRNA set: mir-7
Species: Mus musculus
Database: miEAA, miRBase Family precursor

microRNAs (3):
- mmu-mir-7b
- mmu-mir-7a-1
- mmu-mir-7a-2
